Set: HIST1H1D
Species: Homo sapiens
Database: Enrichr library BioPlex 2017
Set type: proteins that physically interact with the named protein or belong to its complex
Resource: http://bioplex.hms.harvard.edu/

Genes (12):
ZC3HAV1 MOK RPL28 PPA2 CCNB1IP1 PMS1 BBS7 AGPAT2 HDHD2 ZNF662 HOXB5 USP38
